# actin filament organization

Organism: Danio rerio
Source: FishEnrichr library Phenotype GeneRIF Predicted zscore
Set type: genes predicted for the term from their co-expression with genes already linked to it

Genes (81):
ntn2, jam3b, mmp15b, net1, angptl2b, myo5b, akt2, piezo1, myo18aa, cyp3a65, fbn3, myh10, svep1, meis1b, col4a5, myo18ab, yap1, lum, zeb1b, cd2ap, dusp6, col1a1b, fgfr2, pdgfrb, col12a1b,
macf1a, dtnba, cdon, adgra2, myo1b, pkd2, plxnb2a.1, vgll4b, ptch2, kdr, kitlga, amotl2a, lama5, mmp2, tbx2b, flncb, myhz2, sox9a, rpl5a, kank2, cavin1b, cav1, rock2a, gamt, met,
myo1cb, lrp5, krt8, sdc2, jupa, erbb2, igf2b, pdgfra, creb3l2, ppp2r3a, rab11a, col4a6, dmd, mef2ca, sptan1, itgav, notch2, erbb3a, enc3, smyhc1, fzd2, plod1a, erbb3b, ephb4b, vdac2,
myh9a, itgb1a, col18a1a, il6st, vclb, tgfb3
